Set: Absent Vibrissae MP:0001284
Species: Mus musculus
Database: Enrichr library MGI Mammalian Phenotype Level 4 2024
Set type: genes associated with a phenotype
Resource: http://www.informatics.jax.org/

Genes (69):
- Adamtsl4 (ADAMTS-like 4)
- Agbl1 (ATP/GTP binding protein-like 1)
- Ascl4 (achaete-scute family bHLH transcription factor 4)
- Atp2b1 (ATPase, Ca++ transporting, plasma membrane 1)
- Atp7a (ATPase, copper transporting, alpha polypeptide)
- AU040320 (expressed sequence AU040320)
- Barx2 (BarH-like homeobox 2)
- Bltp2 (bridge-like lipid transfer protein family member 2)
- Ccdc184 (coiled-coil domain containing 184)
- Cd109 (CD109 antigen)
- Chuk (conserved helix-loop-helix ubiquitous kinase)
- Cib3 (calcium and integrin binding family member 3)
- Cimap1d (CIMAP1 family member D)
- Clec3a (C-type lectin domain family 3, member a)
- Ctsl (cathepsin L)
- Dclk3 (doublecortin-like kinase 3)
- Dgat2l6 (diacylglycerol O-acyltransferase 2-like 6)
- Dok6 (docking protein 6)
- Dsg4 (desmoglein 4)
- Eda (ectodysplasin-A)
- Ednra (endothelin receptor type A)
- Eef1b2 (eukaryotic translation elongation factor 1 beta 2)
- Egfr (epidermal growth factor receptor)
- Fam222a (family with sequence similarity 222, member A)
- Fer1l4 (fer-1 like family member 4)
- Ficd (FIC domain containing)
- Foxi3 (forkhead box I3)
- Foxn1 (forkhead box N1)
- Frrs1l (ferric-chelate reductase 1 like)
- Gpr34 (G protein-coupled receptor 34)
- Hnrnph2 (heterogeneous nuclear ribonucleoprotein H2)
- Hoxc13 (homeobox C13)
- Hr (Hr, lysine demethylase and nuclear receptor corepressor)
- Inhba (inhibin beta-A)
- Irf6 (interferon regulatory factor 6)
- Klf16 (Kruppel-like transcription factor 16)
- Krt17 (keratin 17)
- Lef1 (lymphoid enhancer binding factor 1)
- Myl2 (myosin, light polypeptide 2, regulatory, cardiac, slow)
- Nacc1 (nucleus accumbens associated 1, BEN and BTB (POZ) domain containing)
- Nap1l5 (nucleosome assembly protein 1-like 5)
- Nup153 (nucleoporin 153)
- Pdpn (podoplanin)
- Pkp1 (plakophilin 1)
- Pmpca (peptidase (mitochondrial processing) alpha)
- Polr2l (polymerase (RNA) II (DNA directed) polypeptide L)
- Ppp1r12b (protein phosphatase 1, regulatory subunit 12B)
- Prss8 (serine protease 8 (prostasin))
- Rab3il1 (RAB3A interacting protein (rabin3)-like 1)
- Rel (Rel proto-oncogene, NFKB subunit)
- Riiad1 (regulatory subunit of type II PKA R-subunit (RIIa) domain containing 1)
- Rimklb (ribosomal modification protein rimK-like family member B)
- Ripk3 (receptor-interacting serine-threonine kinase 3)
- Ripk4 (receptor-interacting serine-threonine kinase 4)
- Sec63 (SEC63 homolog, protein translocation regulator)
- SLC52A1
- Smarcd3 (SWI/SNF related BAF chromatin remodeling complex subunit D3)
- Sp6 (trans-acting transcription factor 6)
- Spink5 (serine peptidase inhibitor, Kazal type 5)
- Srsf5 (serine and arginine-rich splicing factor 5)
- St14 (suppression of tumorigenicity 14 (colon carcinoma))
- Syngr2 (synaptogyrin 2)
- Tbl1xr1 (Tbl1x/y related 1)
- TP63
- Trim39 (tripartite motif-containing 39)
- Trps1 (transcriptional repressor GATA binding 1)
- Tubgcp4 (tubulin, gamma complex component 4)
- Utp4 (UTP4 small subunit processome component)
- Vps26c (VPS26 endosomal protein sorting factor C)
